# PMC6880587-13148 2019 755 MOESM1 ESM.xlsx-T6 Blood GW-significant probes-Unnamed 7 MASTL

Organism: Homo sapiens
Source: Enrichr library Rummagene kinases
Set type: gene sets mined from supplementary tables of open-access papers
Resource: https://rummagene.com/

Genes (218):
AANAT, AARS2, ACTR6, ADGRG1, ADIPOQ, ADRA2C, AKR1B1, ALK, APLF, APOM, ARIH1, ARL15, ARL6IP6, ARPC2, ASTN2, ATG3, ATL2, ATL3, ATP5MC1, ATRN, BMP8A, BMP8B, BRIX1, CABP4, CASP7,
CBLN4, CBS, CCDC12, CCKAR, CD5, CD9, CDC25B, CDKN1C, CDT1, CHMP1A, CHN2, CHRM4, CISD1, CITED2, CLDN19, CLDN24, CMIP, CNIH4, CNR1, COL1A1, COL23A1, COLGALT1, CPOX, CRB2, CTCF,
CTDP1, CYP2W1, DAW1, DBF4, DLGAP2, DLX2, DOK7, E2F8, EFCC1, EHMT2, EIF1, ELF3, EMC8, EPB42, EPHA6, ERBB3, F2RL3, F3, FAM91A1, FANCI, FGFR2, FLNC, FLYWCH1, FOXC1, FZR1,
GAPDH, GNB1, GPR63, GSDMD, GSG1L, HDAC7, HDGFL1, HEPACAM, HEXD, HGD, HMGA1, HRH3, ID1, IL12B, INSM2, IRF1, IRF7, IRGC, IRX4, KCNIP2, KCNJ8, KCNQ2, KCTD13, KDM2B, KDM8,
LAMTOR2, LRRC47, LRRFIP2, LSM6, LYPD1, LYST, MAD2L1, MAP2K7, MAP4K1, MAPRE2, MED28, MEGF10, MEGF8, MELTF, METTL15, METTL15P1, METTL17, MEX3D, MFF, MICAL1, MLF2, MN1, MTCL1, MTG1, MTRR,
MUC2, MYO15A, NANOS1, NCAM1, NEUROD2, NIN, NKX2-6, NKX6-2, OR2T6, OR9I1, OSBPL8, OTUB2, PAPSS2, PAQR3, PCCA, PDE6B, PDIA2, PELI2, PFKFB3, PGD, PHYKPL, PILRB, PLCB2, PLPP2, POC5,
PTCH1, PTPN1, PXDN, RAB30, RAI1, RARRES1, RCOR2, RIOK2, RNASEH2A, RNF216, RPS15, RPS6KA2, RPSA, RPSA2, SBK2, SCRG1, SCYL2, SEMA3B, SF3B1, SFRP2, SGSM2, SHH, SHISA6, SHROOM3, SLC12A9,
SLC27A1, SLC30A2, SLC46A3, SLC9B1, SMG9, SMIM19, SNAP25, SNRPE, SPATA19, SPEG, STC2, STON2, TBX19, TCF7L2, TEAD1, TEX2, TGFB3, TMEM266, TMEM9, TOLLIP, TRABD, TRAF3IP2, TSN, TTC3, TUBGCP3,
UBALD2, ULK2, UNC13A, UROC1, USP38, VWA7, XYLT1, YBEY, ZBTB21, ZC3H12C, ZDHHC8, ZNF112, ZNF136, ZNF267, ZNF354C, ZNF507, ZNF836, ZNF841

Study: PMC6880587
